DNAI3 (Homo sapiens): relations recorded in curated interaction databases

DNAI3 interacts with GALM (BioGRID) [PMID 33961781]; OGDHL (BioGRID) [PMID 33961781]; SEM1 (BioGRID) [PMID 24515614].